Organism: Homo sapiens
Source: Harmonizome dataset GWASdb SNP-Disease Associations
Set type: disease
Association: gene-disease associations by manual GWAS curation
Measurement: genetic association by data aggregation from genome-wide association and other genetic association studies

Genes (2124):
CDH13, FADS1, BCHE, APOC1, HNF1A, FTO, CETP, ADIPOQ, LIPC, APOE, GCKR, APOB, MCM8, APOA5, TMEM150B, IL6R, LPL, CMIP, NECTIN2, PLTP, TOMM40, ZPR1, BUD13, TIMP2, RSPO3,
UIMC1, LDLR, POLR1HASP, TFAP2B, PCSK9, SIK3, CRP, GNL3, PBRM1, G6PC2, BDNF, TBX15, MLXIPL, PEPD, LEPR, ACKR1, TMEM258, ABCA1, SH2B1, ATP6V0A2, ZNF664, HELQ, PRIM1, BRSK1, FAM107A,
APOC4, MAP2K5, FADS2, TBL2, ABI2, KNG1, ADAMTS3, ST6GALNAC3, NRXN3, DNM3, RAPH1, CELSR2, BDNF-AS, HNF4A, RHBDL2, GALNT2, ANKRD28, TF, ADAMTS9-AS2, QPCTL, PRRC2A, DOCK4, MARCHF1, LIN28B, LPA,
ARL15, RNPEP, NLRP3, ZNF483, RORA, HFE, FSTL4, NTAN1, NCOA5, AOPEP, ASH2L, DOCK7, TLK1, GIPR, ST6GAL1, MYRF, TNNI3K, ABCG8, ADCY3, RXRG, SLC39A8, SKOR2, CYP20A1, LOC157273, LINGO2,
LRP1B, LOC100506403, POLG, EIF4A2, NBEAL1, HMGCR, MTCH2, FNDC4, ZC3H4, APOA1, POC5, PPP4R3B, DLG4, CARF, CPT1A, SYCP2L, GNAT2, CDKAL1, TRIM66, SLC22A2, OFCC1, SMOC1, ICA1L, RGS6, ZNRF3,
CADM2, LDLRAD4, WDR12, SNX29, HIVEP2, PDE3B, ATP2A1, NR1I3, KIAA1217, RBMS2, NMU, LPAL2, CAMK2B, TMPRSS6, ARHGEF3, TDRD3, CCDC85A, TREM2, KCNQ3, BAZ1B, ASIC2, DPP10, ABTB3, EDC4, BCAM,
KCNMA1, PRKCH, OASL, NISCH, IZUMO1, COL23A1, CAMK1D, PAK5, EXO1, BBX, MTIF3, NLRP11, SBF2, GPN1, NR1H3, STAG1, RNF150, PARD3B, C12orf43, STARD13, BTNL2, WIPI1, HLA-DRA, PLG, CPEB4,
SPATA31H1, PACS1, DCHS2, STK33, ETV5, SLC22A3, POLK, HOXB5, BCL7B, RMST, RNF152, COBLL1, ZNF512, JMJD1C, CBLIF, SELE, CRTC1, FAIM2, RABEP2, LCT, R3HDM1, GAB2, FGF21, MCM6, MDC1,
ZNF568, PAX5, HS6ST3, SEC16B, BEGAIN, APOC3, SIDT2, LOXHD1, PAFAH1B2, TRPM3, MGLL, LHX2, PTPN2, RBM6, RPTOR, WHRN, RAB3GAP1, ABO, CDH18, GRIN3A, DNER, REEP3, SLC12A3, METAP1D, RREB1,
TSEN34, KLHDC8B, NUDT3, MATK, ZZZ3, NLRC5, SPTSSB, ADCY9, CTSS, NCAM2, MTNR1B, MBOAT7, SMARCA4, CTNNBL1, GPRC6A, RASGEF1A, CARD9, EFR3B, ARHGAP11A, NUSAP1, COL4A1, KDM3B, TMEM229B, MIR99AHG, PKHD1,
NCAN, ARHGAP10, CHRNA3, PHF21A, GCH1, MPRIP, GREB1, PCSK2, CCDC77, PAX6-AS1, KPNA3, KLKB1, ABCB11, KCTD10, ADGRD1, DNAH11, DNAH10, IGFBP5, MOXD1, PATJ, EEFSEC, AKT3, CDH4, ZNF446, FCER1A,
MTMR9, NUTF2, LDAH, ANO10, DENND1A, RBFOX1, ITGBL1, RABL3, SLC8A1, OLFM2, BABAM2, CCK, THOC5, UGT2B7, BANP, HMGA2, LRBA, SUGP1, PNP, NR5A2, NPC1, C8orf34, AGMO, SCNN1A, MDGA2,
ADGRA2, SLC14A2, ECE2, TBCE, DLGAP1, PDGFRL, GMIP, CCR3, PCDHB2, TPH2, CWC27, CCND3, GPC5, GPC6, TAF4B, AUTS2, HBBP1, CYP19A1, ZBED8, TENM4, UMODL1, SOX6, OPCML, PYROXD2, RSU1,
SAMD13, TIMD4, RBKS, SPOCK1, LMNTD1, DCC, CAMK2A, TAFA2, FARS2, SGCZ, SLC44A4, SEMA5A, ERBB3, LOC100129620, PLA2G4A, TLE4, AHNAK, PBX4, IL22RA2, CACNA2D1, BACH2, MVB12B, RYR2, USH2A, GRM8,
TTC28, LHFPL3, PCDH9, CSMD1, TCF7L2, ACMSD, ITPR1, C16orf96, LOC146513, GDAP1, KCNQ5, ATP10A, WWOX, RICTOR, SLC29A3, PRM1, TSHR, SPOCK3, WDPCP, MACROD2, LNPK, LRRN4, DSCAM, CLEC16A, MGMT,
FBXL7, MYH11, MATN2, SOX7, RYR3, MRPS17, GLIS1, ANLN, TNR, SV2C, XKR6, NKAIN2, IGSF9B, SHANK2, DYNC1I1, SIPA1L1, NOTCH4, ANAPC4, DAPL1, SLC4A1, MAD2L2, SLC22A23, C2CD4C, ALPK1, EDIL3,
PLEKHS1, B4GALT4, KMO, NAP1L1, IFI16, MIR31HG, CEP72, PPP1R12B, SPTB, SLC39A11, BMP2, NMNAT2, CCDC33, CHL1, CACNB2, EML6, NINJ1, CNTNAP2, SERPINA12, SEPTIN4, NR3C2, ICA1, PAK6, TACR3, ITPR3,
KCND3, TUBGCP6, ROPN1L, SLC7A10, TOX, RFK, PRKAG2, TMEM154, SORBS2, NALF1, OSMR, GATAD2A, PPP2R3C, LMX1A, GUCY1A2, ACTR1A, MSRA, PDE10A, PCAT4, MYOM3, SLC12A4, PVT1, DNAJA3, THSD7A, LOC100507258,
IRAK3, GCNT1, CCDC169, GTF3C2, GC, MGAT1, FMN2, MAST4, SCG3, EPB41L4A, FRMD3, EIF2AK4, SCG5, RIMS4, CLNS1A, NOX5, TRAF3IP2-AS1, DDX60L, SLC36A4, MIPEPP3, ANKS1B, ASTN2, ADCY5, CEP120, FUT2,
EPHA6, SRSF10, EXT1, MAML2, TSBP1, CDH12, WDR49, GLRX5, AP4B1, MYO3B, FOXP1, MBOAT1, CSAD, MAPK15, DTX2P1-UPK3BP1-PMS2P11, MAEA, MXD3, KCNH5, ALLC, LINC01621, SHISA6, MICA, PVALB, TENM2, TMC2,
MYO10, TMEM82, RTN4R, B3GALNT1, DCTD, IQCH, TP73, FLJ32955, KIRREL3, PLEKHG1, FSIP1, SPAG16, PKNOX2, SNRPN, NRF1, SGK1, HAPLN1, FGGY, TMEM178A, DENND3, ARPC2, IL1RN, AATF, PKD2L1, NTM,
PDE4D, BTBD8, GALNT18, SYNE2, CA13, CACNA1C, SH2B3, PTPRD, MED13L, AFF1, F13A1, COL24A1, QTMAN, WARS2, GCLC, CEACAM22P, EGFEM1P, EXOC4, BMPR2, STAB1, PCDHA9, GAD2, FAM177A1, CCR2, CCDC88A,
TRIM63, SYT1, SAMD4A, EEPD1, DMRT1, DOCK8, TRAPPC9, CEP112, NUP153, SORCS2, CCDC27, PLGRKT, RPS6KB1, PKHD1L1, NSUN2, HMOX1, LPP, FLJ45872, ADCYAP1, MYO16, RHPN2, WDR59, TACC2, NCKAP1L, HERPUD1,
ARHGEF10L, CRCT1, TIAM1, SLC25A48, DYNC1H1, UNC13C, PKP2, CYP2E1, NIPSNAP3B, POM121C, COLEC12, LOC284395, KBTBD11, LRFN2, TLE1, TFPT, DSCAML1, ESR1, CRACR2B, S100P, MAGI2, ANO2, PARD3, PTPN22, RSBN1,
PHTF1, MAGI3, PEMT, SP140, EXD3, CUBN, PMS2P3, TICRR, RASGEF1B, ITPR2, CLDN23, EIF4E3, SLC24A2, PARP4, NELL1, HLA-DQA2, TWF2, LOC100507002, PTPRG, F3, TGFB3, NTNG1, PDLIM5, HTR4, RBFOX3,
BDH1, VWDE, TUBD1, SRPK2, ABI3BP, MBNL1, PLXND1, PIGZ, MTOR, CARD8, CASC15, CLVS1, ANKDD1B, KIAA1958, CTNND2, LTBP1, NACC1, SORBS1, ADSS2, ADCY2, UBXN11, MYO15A, AGAP1, FBXO47, RARB,
UBE3A, OTUD7B, LAYN, EHF, EBF1, ACD, TM9SF2, SMYD3, IL1RAP, LRRFIP1, CFAP299, PSAT1, TCF4, FBN2, TBXT, SLC28A3, TJP2, MDFIC, MARCHF6, DEUP1, PDZD2, ZBTB46, NIBAN1, XDH, DUSP29,
KLHL36, BICD1, DLC1, ORC3, PPM1H, ASZ1, CBS, ANO3, GTF2B, DPP4, SLC35A1, WDFY4, SCFD2, HPS1, CD96, FGF14, FMNL2, SLC66A2, MAP3K4, RAP1GDS1, TCERG1, DARS1, DCLK1, SOS2, KCNMB2,
MYO3A, STON2, KCNIP4, RNF43, ACOT11, PTPRR, PLOD2, KLHL29, RNFT1, ATXN1, APOC2, ANKRD36, THBS1, PFKP, KDM4C, DIRAS2, NPM2, UNC5C, LHPP, ZFHX4, CLYBL, RFC5, RAD51B, HDAC7, GABRB1,
ARHGAP24, ACBD7, AK8, RHBG, ZNF536, PMS1, SGIP1, CRYBG2, RANBP17, TSC2, DPYSL5, ZFAT, RFTN1, CA8, CRYL1, CEP152, SLC15A5, DSTYK, PSD3, SLMAP, PPARGC1B, ABCC9, SRL, FARP1, SLC22A8,
IFNGR2, HR, ZNF585B, BRAT1, TPTE2P1, PANK4, TMOD1, LYPD6B, LARGE1, LMX1B, CERT1, SMARCAD1, MRPL52, EP400, LDLRAD3, ASB18, ASAP2, NPAS3, TNRC6B, GPR151, SHLD1, PTN, MKLN1, NEDD4L, SLIT3,
SAMD4B, CAMK4, TPRG1, KSR2, NEB, AKAP13, IRS2, ANTXR1, ST3GAL1, CYP2B7P, AASS, LY86-AS1, GPATCH2, ABLIM1, LRRC7, LRP8, FAM209B, RHOT1, CACTIN, KIF6, EVA1A, TRAPPC12, ANKAR, ECE1, FCSK,
CFAP95, HECW1, RADIL, ITPKB, GALNT13, AGBL1, TEX35, GRIK1, HMBOX1, KIF1C, SLIT1, LOC150935, CELA1, PKN3, BACH1, COX15, TGFBRAP1, NDUFA8, ANKRD16, CC2D2A, RNF44, EDEM3, PKMYT1, TREX1, PI16,
KLHL32, ELAVL4, KLHL31, STXBP6, POLD1, PHTF2, PILRB, SP110, CADM1, MAGI1, IL10RA, HDAC4, ATP12A, ADARB2, ALKBH5, ARGFX, TSPAN5, PID1, MOV10L1, TTC7B, CNTNAP5, DDB2, SYN3, ZNF385B, SLF2,
SPPL3, XYLT1, B3GAT2, ILF3, ANKS1A, KCNN3, PEBP4, NIPBL, ADORA3, HDAC9, RNFT2, URGCP-MRPS24, NAV2, PCF11, PRKG1, MGAT5, BCAS3, TMEM45B, UBTD1, GIT2, MPP7, FAM110A, ENTREP2, TRUB2, ATP8B3,
JDP2, BICC1, TPRN, NKX2-1, SLC25A2, GSG1L, SMG6, SGSM2, GCN1, USP34, AGAP3, GBX1, CUTC, CDH2, LINC02898, TSPAN2, GLIS3, ERC1, DPT, PSPH, OSBPL3, E2F3, ZFHX3, ELMO1, ENPP2,
NRXN1, LDB2, IGF1R, PHACTR2, IPMK, STIM2, MTUS2, BAIAP2L1, TMED9, FHDC1, NOX4, CTNNA3, TGFA, PALM2AKAP2, MRPS22, DLG2, ETS1, KIRREL1, RASEF, NLRP8, ADAMTS14, NCEH1, LEMD2, TTLL7, DCP1B,
GRIA1, SLC30A8, PAX7, UNC13A, KCNB1, RAB17, NXPH1, SQOR, SLC6A5, ECT2, SLCO3A1, RPS14, HCN4, NAV1, PTPRN2, VSIG10, MYB, ODAD2, GRID2, LOC728323, CD38, CMTM8, SAXO1, ZNF695, SHOC1,
PDSS2, RSBN1L, LYRM4, OTULINL, MARCHF5, ILRUN, NTMT2, UVSSA, C10orf90, AGPAT4, SLC66A1LP, BHLHE22, CCDC13, PREX1, IFT43, SPECC1, DST, FREM1, CNTNAP4, RGS7, HPSE2, AFAP1L1, KDM8, SCRN1, FLJ33534,
CRTAC1, SMAD6, PUM3, OR5T3, RORB, ZNF470, GMDS, PIP4K2A, MYCBPAP, TBXAS1, ADGRV1, METTL15, ZNF804B, LOC100507053, MYO1B, TCFL5, RLN3, NOS1AP, CCDC69, TRPC4, CYB561D1, DHX57, ADAMTS2, RBBP6, PLEKHG6,
PLPPR5, FAM218A, CD46, CUL9, CFAP77, FYB2, BDP1, SEMA3A, SEPTIN11, CNTN6, LMTK1, SERPING1, CEP85, CREBBP, AMBP, HOXB3, RARS2, KALRN, HIGD1A, PNRC2, VAV3, GABRA4, NDRG2, MIEF1, IPCEF1,
RP1L1, TMC1, GCK, GNAS, ECHDC1, FMO9P, PAX6, CEP164, GALNTL6, BANK1, FBLN5, WWC1, DDX20, PPP6C, FRMPD1, SOX5, BCDIN3D, NOD1, VCAN, ATR, RPS6KA5, ADPGK, ERG, GRK5, SYCP1,
PLXDC2, CCDC88C, DLGAP2, DAPP1, FRY, PRKAB2, MYRIP, FAM20B, DIO1, PRR16, SEC14L1, ADD2, AADACL4, LOC343052, POLR1D, ERI3, MEGF11, CENPM, CDC7, FLNC, EYA2, PHF20L1, TFEB, ITPRID1, CCSER1,
UST, PRDM5, PLXNA4, TUT7, GZF1, KPTN, FLJ46010, TNFAIP8, KCNAB1, DAB1, ADRA1A, SPATA17, SV2B, DPYD, TRIOBP, FEZ2, KMT2E, SENP6, FAM178B, SLC44A5, IL6, KCTD16, CRHR1, PINX1, AARS1,
PLA2R1, WLS, COL27A1, KANK4, GARRE1, PCDHB3, MYO6, FRMD4A, SLC7A2, ASIP, TTC32, MVK, ARMS2, UBASH3B, ABCA4, CYFIP1, OR7G1, MED27, EBF2, NMS, SLC39A12, DDO, NALCN, CNTN3, BRD7,
FLVCR2, LNX1, PRICKLE2, SLC35B4, AHCY, SLC9A9, COL4A3, SH3BP5, DHRS1, GRIK4, RALGPS1, MS4A3, INIP, SLC39A1, OXR1, HAS3, SYNPO2, SMCP, BLTP3A, PNPT1, CPEB3, SYT14, NKAIN3, TMEM92, CHN2,
PKIB, OSBPL9, INKA2, CTNNA2, CCDC122, IQSEC1, ALDH1L1-AS2, SRI, CDHR3, THSD4, KCNJ9, AFAP1, KLF7, KCNK2, FOXN3, KCTD1, PCDH7, PTK2B, SHISAL2A, UBE2J2, LRRC4C, MCTP1, TRIM29, ABCA13, FHIT,
OLFM1, AKAP12, CDKL1, EPAS1, IL12A, UBE2G2, SCML4, FER, TRDN, ADGRB3, GRIN2B, SARDH, SSTR2, NRG2, LOC100506944, GPR39, LRRC71, LOC339666, RRAS2, SCUBE1, MAN2A1, DYNC2H1, TBC1D1, LRRC4B, CCBE1,
NEBL, KCNQ1, CNTN5, SLC44A3, NBEA, ALOX12B, ITGB3, IQGAP2, ANGPT2, YIPF5, ABCC5, PODXL, PCNX2, CADPS, IRF6, CHI3L2, LHFPL6, ZFHX2, GATAD2B, CSMD2, HHIP, FAM53B, ATL1, CRIM1, SPART,
TANC1, KDSR, SFSWAP, PDCD1LG2, FEM1C, PTCHD4, MTMR7, GRID1, FYN, CATSPERB, ZFYVE28, EXOG, FAM174A, ELSPBP1, GUCY2GP, PHLDB2, PTK7, DNAH6, HEG1, MAML3, CLEC3B, ZNF71, ZNF415, SLC25A26, NPHP3-AS1,
NCKAP5L, CACNG2, FANK1, CACNA2D3, PCGF3, GRK3, NCKAP5, DAAM2, DHX32, CSMD3, GLIPR1, DPY19L2, PLB1, LEMD3, ISM1, CDK8, CNOT6L, IL38, MYH15, BCKDHB, ZMIZ1, DGKH, CYP4F11, ABL2, PACRG,
ITGA11, MMP17, KRT76, VAV2, DAZAP1, TOM1, OTOF, SPEF2, TMTC1, SIM1, ALPI, ALCAM, TMEM14A, TFDP1, PITRM1, STPG4, IMPG1, WFS1, RNF13, NDUFAF1, LMO7, BNC2, CEP128, CXXC5, BMERB1,
ST8SIA1, ZNF599, ING3, ITGAX, SDCCAG8, MED20, HLA-DQB1, PBX1, ARVCF, MATCAP2, TKT, MAPT, SEC14L5, DENND4C, TGM1, SULT2B1, MTSS1, ACOD1, CDH9, ROR1, RBM47, ZNF385D, IGF2R, CFAP61, SULF1,
ANKRD44, LINC00507, SEMA6D, PTPRM, CTSC, SEZ6L, MS4A14, RHOJ, TTLL5, GIMAP7, TRPC7, DRC8, DYNC2I1, CYB5A, C4BPA, RALA, AVEN, DERA, KIN, CNGA3, LRRC41, IKZF3, SPARCL1, EME1, SRGAP1,
ATXN7L1, GFRA1, UTP25, SMAD7, CAMK2D, ZDHHC21, PLEKHA7, ASB4, L2HGDH, PRDM2, DNAH7, COL2A1, NLGN1, VSTM4, RIT2, KRR1, HAPSTR1, B4GALT6, AGPAT1, CCDC3, BRINP3, FOXO6, GRIA3, FAM13A, NAALADL2,
LRMDA, SRPK1, SOBP, LRRC31, LMTK2, GABPB1, ADCY4, KLF12, BAIAP2L2, MCTP2, SYNE3, CNTN4, PAMR1, RPL3L, DHRS12, KIF5B, UNQ6494, DIP2C, PALLD, AFF3, EVC2, QRICH2, EPB41L3, INMT-MINDY4, PCP4,
NFKB1, LOC339622, NOVA2, PROC, SH3PXD2B, PKN1, MYO18B, TTLL11, ABCG5, ELAVL2, TBC1D23, FBXO17, IFT25, NOL4, PDE11A, CTXN3, KIF13B, PFKFB2, NFATC1, PIK3C2G, CLASP1, CD22, GASK1A, DOCK1, LYN,
LVRN, LINC00466, SYBU, PCYOX1, CRACD, NME8, SMARCA2, DIPK1C, ADAMTS17, CELSR1, LOC100507443, AGBL2, FLT1, LOC440704, ANKRD60, ASCC3, CTSD, OR51B5, ZNF521, ITGB8, LOC646626, GRHL1, SFMBT2, CAMTA1, APBB1IP,
LOC100129345, ACOT13, GDNF, MR1, LOC100128242, KCNT2, INTS9, NFIB, CDKN2D, NIPA2, ELP4, AAMDC, LRRC42, ADAM12, LDB3, BMAL1, MICOS10, HNF1B, AK5, MYO7B, SLC22A1, ZBTB44, FAM135B, TDRP, MTMR2,
MEF2C, ALB, PDE8A, STON1, ARFGEF1, FOXP2, PPL, STRA6, WNT9A, RCAN2, PPP1R37, IMMP2L, VIPR2, WDR64, GET3, TGIF1, ECT2L, KLHDC4, KAT14, NCAPD3, EPHA8, SCARB1, CDA, AMPH, CAPN13,
LPAR1, ADTRP, ALK, GPR183, SPNS2, PTPRT, KCTD15, HSPA12A, STOX1, NEO1, ARL5B, GSTA5, CGNL1, CREB5, THRB, NRG1, VWF, FBXL17, HAGH, WTIP, PLEKHG5, NT5DC4, C5orf46, DNASE2B, TEKT5,
GCSAML, TBC1D9, AARS2, SORL1, PNLDC1, PRKN, ATP8B1, RUNX2, MAP2K3, ANKRD42, SEPTIN9, XRCC4, LOC158435, OPRM1, DGKE, PADI2, DICER1, ULK4, RBBP5, TMEM108, ARHGAP8, PDYN, ATL2, LOC100507175, PNPLA1,
TAF15, LAMA4, TM4SF4, CLEC17A, TRIM42, ARID1B, SLC6A6, C5orf63, SNX25, FCRL1, CHD1L, GALNT10, PIGN, EPB41L2, NR2C2, GOLGA5, ADAM22, ASXL3, GPM6A, ZFC3H1, TBC1D22A, ADAMTS15, KRI1, LOC100505474, SLC20A2,
VWA8, NUP160, HAVCR1, COL22A1, SORCS1, JAKMIP1, TMEM181, CDIN1, SPAG9, LOC100289495, CDH5, IQCJ, JAM3, NUP85, EYA4, DMAC2L, CDH23, RFTN2, C10orf105, PDE8B, LYST, ZGLP1, ARHGAP22, SLC14A1, COL19A1,
CMKLR2, PTPN9, VIP, SIPA1L2, ERBB4, SDC2, SIRPA, LOC284661, PP13004, RSPO2, C4BPB, WDR70, GP6, ARHGAP26, SLC1A3, SYN2, CHCHD5, SLC39A10, NPTN, CXCR6, SUMO3, SCGN, ENDOD1, FGF2, C11orf24,
MEIS2, KCNN2, STX8, SPIDR, LUZP2, PRKDC, KIAA1614, TMEM81, SMYD2, LOC100507195, PTPN5, ROPN1, COL13A1, KRT81, GNA14, NUDCD3, GRM5, SHB, WDR86, SYNPR, LINC00550, MAP3K9, PCSK7, FBXO32, RELCH,
ABCC6, TAS2R8, BTG1, LRRC32, MCF2, LMBR1, LINC00299, FRRS1L, TTBK1, AQP4-AS1, LINC01630, PROX2, TRMT9B, MORN1, CELF4, MMS22L, KCNK10, CLDN16, MRAP, SDK1, SLC2A13, TINAG, NGEF, XRN1, IGSF21,
RNF144A, LINC00486, FLJ39080, SLC35F4, AOAH, SLC25A51, ZNF100, ELF1, VGLL4, CAMKMT, DGLUCY, FAM149A, ROBO2, TMEM132D, TTC39B, ATG7, LPGAT1, STON1-GTF2A1L, DCTN6, FOXK1, DLX6-AS1, CSRNP3, OSBPL10, TSPAN18, MYH16,
TSN, SEMA3E, PSMD9, RAB28, GRM6, IPO7, LDLRAD1, CFAP91, NSMCE2, ZNF417, BIK, RNF220, PRICKLE1, PYROXD1, KIF13A, ZNF610, GRHL2, TCOF1, HSD17B3, UNC79, PLCZ1, GYPC, SHROOM3, PRKCB, GTF2E2,
PDCD6IP, SNX30, VTA1, MMRN1, TYSND1, SMTNL2, KCNK16, DLGAP4, MMP24, CA6, OPALIN, DGKB, ENPP5, SYNDIG1, STEAP1B, CANX, LOC100506393, RNF157, NDUFA11, WRN, DPF3, CATSPERE, UBXN8, KCNB2, PPFIA2,
TOX3, ADAMTSL3, SLC39A7, RANBP3, PCSK5, LRRN2, HHAT, SCAPER, LINC00290, DNAH8, CD2AP, NOM1, ALDH18A1, USP22, TAS2R10, THSD7B, MACO1, SH3GL2, TMEM245, HDC, TMEM255A, PRDM15, HCRTR2, CUEDC1, STK32C,
FMO5, NEDD9, DTNA, TLR7, PARD6G, ZRANB2-DT, KCNJ6, WASF1, SUCLG2, CDC40, IRF4, ABCC4, PDCL3, SPATA4, ZNF454, ANKRD31, PLAGL1, RAPGEF1, SSBP3, RASGEF1C, TBC1D15, DPEP2, CDK15, STAM2, OR1N1,
ELF3, EXTL3, ABCG1, PTGFRN, LRRTM4, MYT1L, AAA1, MTHFD1, UBE3B, ARHGAP15, SLC38A12, SPATA18, NDFIP2, COL6A5, CSF1R, DGCR2, GGCX, SUGT1P3, HPD, NAALAD2, ST18, GRB10, ZNF420, MKX, NRP1,
SP4, ABHD17C, MSH6, FERMT2, XPR1, LOC100506371, NFYC, RNF26, LINC02901, MAL, VAX2, GMEB2, SAXO2, TRAPPC13, SH3GL3, ADAMTSL1, CEP55, TANGO2, CFAP251, NEK7, KCNH7, PUS1, PPP1R36, TCF12, MTCL1,
CYP3A7, LRRK2, NUF2, ZGRF1, MCHR2, CACNB4, LINC00548, MFRP, PPP5C, MYH9, PHACTR3, NCOA3, AGBL4, ADCY8, TDRD5, ASPH, ADGRF5, TGFBR1, STK35, PPM1L, AKR1C8, PRKCE, LOC100505835, ZNF532, MCC,
CA12, TEX14, GRM7, NUAK1, CASZ1, ATP6V1B1, NEK2, LOC100133207, BACE1, NOS1, ZNF365, FAH, MS4A4A, HIP1, POGLUT1, RAI14, DHX38, PIGK, SLC7A1, SETD1B, NRG3, C3, TTF2, PRIMPOL, IP6K3,
MAGEB16, ERMP1, FXR1, IL33R, DAB2IP, CLN6, REPS1, ANO5, ZFP69B, SPN, RAMP1, PDGFD, UNC5D, LARP7, TRIM5, HLA-DPB1, GHRHR, FREM2, UBE3D, DISP2, MAP2, PTPRF, LOC100506869, DBF4, TC2N,
TRPM1, GABRG3, IGFBP1, HOXA-AS3, CTNS, RECQL, TBX5, KDM4A, BTRC, DNM2, HEYL, IQCE, C18orf63, AKR1C3, DAPK2, PRKAR2B, STAP1, NCOR2, TBC1D14, ARHGEF7, TRAP1, ZNF418, SLC5A9, ATP8A2, IMPA2,
LOC100288866, PURA, FAM114A1, LOC643542, HOGA1, SNX19, SHC4, SLC22A16, SLCO6A1, ZNF664-RFLNA, PDE1C, OCM, TMEM132B, PPM1A, HK3, CCDC136, F7, IL5RA, SLC46A2, TLN1, ZNF280D, EML4, CLN8, PRPF31, TXNL4B,
PICALM, CTBP2, LOC100507065, ACSL1, CCDC102B, GLTP, DBNDD1, INSR, EXOC2, ZW10, EPHB1, PNLIPRP1, ENOX1, RNF130, GRM3, FCRL3, PANK1, DNAJC27-AS1, LYRM9, CHCHD3, PGM1, DNAJC27, MLLT3, RPS6KA2, ZNF623,
TOPAZ1, FANCF, SPTLC3, SPRING1, VLDLR, ZNF569, CHST11, RAP1GAP, CST5, ACTN2, SMAD3, C16orf46, DKK3, MAP3K21, PCDHA1, DCDC1, CCDC73, SHPK, AXDND1, GLCCI1, MSI2, TTLL6, OTOGL, PADI1, GYG2,
AKAP6, COTL1, CKAP2, CECR2, ARHGAP31, LRRC8C, KCNIP1, MEST, IL1A, CD9, CCDC14, VWA2, TARS3, TRA2A, PALD1, NUP88, MYO1E, STPG2, NEURL1, TPM2, SH3PXD2A, CENPO, SLC12A8, CHRM3, STK31,
SCARB2, TNC, LOC100128398, EFCAB11, NGF, MRPL46, THUMPD3, MRPS11, STX18, ANKRD55, NLRP5, CD200R1L, RAD52, RPGRIP1L, APCDD1, HADHB, LCAT, RIPK4, IVD, TTLL9, TNFSF10, STAB2, CYP39A1, ZBTB20, GALK2,
KLHL12, SLC35F1, VSX2, GSTA4, PLCB2, IL7R, ENPP6, ZNF606, LINC00303, POMC, RERGL, PGGT1B, NETO1, LOC730102, RABIF, HP, SERPINB8, MANSC1, FSTL5, EGF, SLC45A4, WNK1, LYPLAL1, EIF4ENIF1, CA10,
POU6F2, PDE1A, TBX1, RIC8A, TMEM163, KIAA0930, ANKRD20A8P, SLC22A24, SLC2A1, ATXN2L, CCDC112, PDE5A, CLHC1, TUFM, PEX6, MEP1A, SEMA6C, JPT2, P2RX5, SHISA9, CACNA1E, EPRS1, PPP6R3, NFAM1

Set: nutrition disease
An acquired metabolic disease that is characterized by an insufficient intake of food or of certain nutrients, by an inability of the body to absorb and use nutrients, or by overconsumption of certain foods. (Human Disease Ontology, DOID_374)
Link: http://jjwanglab.org/gwasdb/gwasdb2/gwasdb2/go_trait/DOID:374
